SURAMIN
Homo sapiens, Probes & Drugs

Targets (96):
- ABCC2 (ATP binding cassette subfamily C member 2): cellular pActivity 4.43
- ADORA3 (adenosine A3 receptor): biochemical pActivity 5.07
- AGO2 (argonaute RISC catalytic component 2): biochemical pActivity 6.16
- APEX1 (apurinic/apyrimidinic endodeoxyribonuclease 1): biochemical pActivity 5.05
- CASP1 (caspase 1): biochemical pActivity 4.4
- CBX7 (chromobox 7): biochemical pActivity 5.09
- CHRM1 (cholinergic receptor muscarinic 1): biochemical pActivity 5.8
- CYP1A2 (cytochrome P450 family 1 subfamily A member 2): biochemical pActivity 4.4
- DUSP5 (dual specificity phosphatase 5): biochemical pActivity 5.98
- ENPP1 (ectonucleotide pyrophosphatase/phosphodiesterase 1): biochemical pActivity 5.06; cellular pActivity 5.98
- ENPP3 (ectonucleotide pyrophosphatase/phosphodiesterase 3): biochemical pActivity 5.9; cellular pActivity 6.05
- ENTPD1 (ectonucleoside triphosphate diphosphohydrolase 1): biochemical pActivity 4.79; cellular pActivity 4.8
- ENTPD2 (ectonucleoside triphosphate diphosphohydrolase 2): biochemical pActivity 4.62; cellular pActivity 4.62
- ENTPD3 (ectonucleoside triphosphate diphosphohydrolase 3): biochemical pActivity 5.37; cellular pActivity 5.37
- ERVW-4 (endogenous retrovirus group W member 4): biochemical pActivity 4.93
- ESR1 (estrogen receptor 1): biochemical pActivity 4.58
- F2 (coagulation factor II, thrombin): inhibitor
- FGF1 (fibroblast growth factor 1): inhibitor; drug target
- FHIT (fragile histidine triad diadenosine triphosphatase): biochemical pActivity 4.3
- FSHR (follicle stimulating hormone receptor): antagonist
- GABRA1 (gamma-aminobutyric acid type A receptor subunit alpha1): biochemical pActivity 5.7
- GABRA2 (gamma-aminobutyric acid type A receptor subunit alpha2): biochemical pActivity 5.7
- GABRB2 (gamma-aminobutyric acid type A receptor subunit beta2): biochemical pActivity 5.7
- GABRG2 (gamma-aminobutyric acid type A receptor subunit gamma2): biochemical pActivity 5.7
- GROL: biochemical pActivity 5.09
- GROS: biochemical pActivity 5.09
- HIF1A (hypoxia inducible factor 1 subunit alpha): biochemical pActivity 4.9
- HPSE (heparanase): inhibitor; biochemical pActivity 4.35
- HRH3 (histamine receptor H3): biochemical pActivity 4.72
- HSD17B10 (hydroxysteroid 17-beta dehydrogenase 10): biochemical pActivity 5.25
- HSPD1 (heat shock protein family D (Hsp60) member 1): biochemical pActivity 5.01
- HSPE1 (heat shock protein family E (Hsp10) member 1): biochemical pActivity 5.05
- HTR1A (5-hydroxytryptamine receptor 1A): biochemical pActivity 5.04
- KDR (kinase insert domain receptor): biochemical pActivity 5.81
- KMT2A (lysine methyltransferase 2A): biochemical pActivity 4.97
- KRAS (KRas proto-oncogene, GTPase): biochemical pActivity 5.02; cellular pActivity 4.55
- LEF: biochemical pActivity 4.9
- LMNA (lamin A/C): biochemical pActivity 5.75
- MAPT (microtubule associated protein tau): biochemical pActivity 4.72
- NFKB1 (nuclear factor kappa B subunit 1): biochemical pActivity 6.45
- NFO: biochemical pActivity 5.35
- NR1I2 (nuclear receptor subfamily 1 group I member 2): biochemical pActivity 5.89
- NSD1 (nuclear receptor binding SET domain protein 1): biochemical pActivity 4.8
- NSD2 (nuclear receptor binding SET domain protein 2): biochemical pActivity 4.68
- NSD3 (nuclear receptor binding SET domain protein 3): biochemical pActivity 4.92
- P2RX1 (purinergic receptor P2X 1): antagonist; biochemical pActivity 5.66; cellular pActivity 5.37
- P2RX2 (purinergic receptor P2X 2): antagonist; biochemical pActivity 4.9; cellular pActivity 4.86
- P2RX3 (purinergic receptor P2X 3): antagonist; biochemical pActivity 4.83; cellular pActivity 5.52
- P2RX4 (purinergic receptor P2X 4): cellular pActivity 5.29
- P2RX5 (purinergic receptor P2X 5): antagonist; biochemical pActivity 5.4; cellular pActivity 4.8
- P2RX7 (purinergic receptor P2X 7): biochemical pActivity 4.04; cellular pActivity 4.46
- P2RY1 (purinergic receptor P2Y1): antagonist; biochemical pActivity 5.3
- P2RY11 (purinergic receptor P2Y11): antagonist; biochemical pActivity 5.4; cellular pActivity 6.74
- P2RY12 (purinergic receptor P2Y12): biochemical pActivity 5.4
- P2RY13 (purinergic receptor P2Y13): antagonist; biochemical pActivity 5.6
- P2RY2 (purinergic receptor P2Y2): antagonist; biochemical pActivity 4.3; cellular pActivity 4.3
- P2RY6 (pyrimidinergic receptor P2Y6): antagonist; biochemical pActivity 4.0; cellular pActivity 4.57
- PFK: biochemical pActivity 5.52
- PHKA2 (phosphorylase kinase regulatory subunit alpha 2): biochemical pActivity 6.1
- PKLR (pyruvate kinase L/R): biochemical pActivity 5.81
- PKM (pyruvate kinase M1/2): biochemical pActivity 4.7
- PLA2G2A (phospholipase A2 group IIA): inhibitor
- POLB (DNA polymerase beta): biochemical pActivity 6.05
- PRKCA (protein kinase C alpha): biochemical pActivity 4.54
- PRKCB (protein kinase C beta): biochemical pActivity 4.54
- PRKCD (protein kinase C delta): biochemical pActivity 4.54
- PRKCE (protein kinase C epsilon): biochemical pActivity 4.54
- PRKCG (protein kinase C gamma): biochemical pActivity 4.54
- PRKCH (protein kinase C eta): biochemical pActivity 4.54
- PRKCI (protein kinase C iota): biochemical pActivity 4.54
- PRKCQ (protein kinase C theta): biochemical pActivity 4.54
- PRKCZ (protein kinase C zeta): biochemical pActivity 4.54
- PRKD1 (protein kinase D1): biochemical pActivity 4.54
- PRKD3 (protein kinase D3): biochemical pActivity 4.54
- PRKDC (protein kinase, DNA-activated, catalytic subunit): biochemical pActivity 5.77
- PRMT1 (protein arginine methyltransferase 1): biochemical pActivity 5.27; cellular pActivity 4.74
- PTPN1 (protein tyrosine phosphatase non-receptor type 1): biochemical pActivity 5.7
- RECQL (RecQ like helicase): biochemical pActivity 4.75
- REP: biochemical pActivity 5.88; cellular pActivity 6.58
- RMTA: cellular pActivity 5.23
- RYR1 (ryanodine receptor 1): activator, agonist
- RYR2 (ryanodine receptor 2): activator
- SIRT1 (sirtuin 1): biochemical pActivity 6.05; cellular pActivity 6.22
- SIRT2 (sirtuin 2): biochemical pActivity 5.46
- SIRT4 (sirtuin 4): cellular pActivity 5.7
- SIRT5 (sirtuin 5): inhibitor; biochemical pActivity 4.64; cellular pActivity 4.66
- SMN1 (survival of motor neuron 1, telomeric): biochemical pActivity 4.95
- STAT1 (signal transducer and activator of transcription 1): biochemical pActivity 5.04
- STAT5A (signal transducer and activator of transcription 5A): biochemical pActivity 5.03
- STAT5B (signal transducer and activator of transcription 5B): biochemical pActivity 4.98
- TDP1 (tyrosyl-DNA phosphodiesterase 1): biochemical pActivity 5.3
- TDP2 (tyrosyl-DNA phosphodiesterase 2): biochemical pActivity 4.62
- THPO (thrombopoietin): biochemical pActivity 5.4
- TIMP3 (TIMP metallopeptidase inhibitor 3): cellular pActivity 8.72
- TSHR (thyroid stimulating hormone receptor): biochemical pActivity 5.2
- USP2 (ubiquitin specific peptidase 2): biochemical pActivity 5.48
